HLF (HLF transcription factor, PAR bZIP family member)
Homo sapiens, TFLink, small-scale evidence

Targets (3):
- ANXA8 (annexin A8): inferred by curator [TRED]; PMID 17202159
- DBP (D-box binding PAR bZIP transcription factor): inferred by curator [TRRUST]; PMID 9571207, 29087512
- RUNX1 (RUNX family transcription factor 1): inferred by curator [TRRUST]; PMID 11486032, 29087512
